deoxyadenosine catabolic process
Mus musculus, Gene Ontology annotations

The chemical reactions and pathways resulting in the breakdown of deoxyadenosine, 2-deoxyribosyladenine, one of the four major nucleosides of DNA.

Identifier: GO:0006157
Synonyms: deoxyadenosine breakdown; deoxyadenosine catabolism; deoxyadenosine degradation
Parent terms: is a deoxyadenosine metabolic process; is a 2'-deoxyribonucleoside catabolic process; is a purine deoxyribonucleoside catabolic process
Aspect: biological process
Evidence codes: IDA direct assay; IMP mutant phenotype; ISO sequence orthology

Genes annotated directly (6):
- Ada (adenosine deaminase): acts upstream of or within, IMP (occurs in esophagus) PMID:10720488; IMP (occurs in tongue) PMID:10720488; IMP (occurs in stomach proventricular region) PMID:10720488; IMP (occurs in jejunum) PMID:10720488; 14 more | involved in, IMP PMID:10720488
- Pnp (purine-nucleoside phosphorylase): involved in, IMP PMID:11783524; ISO PMID:6771276
- Uox (urate oxidase): involved in, IDA PMID:16462750
- Urad (ureidoimidazoline (2-oxo-4-hydroxy-4-carboxy-5) decarboxylase): involved in, IDA PMID:16462750
- Urah (urate (5-hydroxyiso-) hydrolase): involved in, IDA PMID:16462750
- Xdh (xanthine dehydrogenase): involved in, IDA PMID:8064675
